Organism: Macaca mulatta
Source: Gene Ontology annotations
Aspect: molecular function
Evidence codes: IEA electronic annotation

Genes annotated directly (1):
- NAAA (N-acylethanolamine acid amidase): enables, IEA

GO term: N-(long-chain-acyl)ethanolamine deacylase activity
Catalysis of the reaction: H2O + N-(long-chain-acyl)ethanolamine = ethanolamine + a fatty acid.
Identifier: GO:0047412
Synonyms: acylethanolamine amidase activity; N-(long-chain-acyl)ethanolamine amidohydrolase activity; N-acylethanolamine amidohydrolase activity
Parent terms: is a hydrolase activity, acting on carbon-nitrogen (but not peptide) bonds, in linear amides
